phospholipase C-activating G protein-coupled glutamate receptor signaling pathway
Canis lupus familiaris, Gene Ontology annotations

A phospholipase C-activating G protein-coupled receptor signaling pathway initiated by glutamate binding to its receptor on the surface of a target cell, and ending with the regulation of a downstream cellular process, e.g. transcription.

Identifier: GO:0007206
Parent terms: is a phospholipase C-activating G protein-coupled receptor signaling pathway; is a G protein-coupled glutamate receptor signaling pathway
Aspect: biological process
Evidence codes: IEA electronic annotation

Genes annotated directly (2):
- GRM5 (glutamate metabotropic receptor 5): involved in, IEA
- GRM1 (glutamate metabotropic receptor 1): involved in, IEA
